Gene set: intrinsic component of mitochondrial membrane
Species: Homo sapiens
Database: Harmonizome dataset COMPARTMENTS Curated Protein Localization Evidence Scores
Description: The component of the mitochondrial membrane consisting of the gene products that have some covalently attached part (e.g. peptide sequence or GPI anchor) which spans or is embedded in one or both leaflets of the membrane. (Gene Ontology, GO_0098573)
Set type: cellular component
Association: protein-cellular component associations by integrating evidence from manual literature curation
Measurement: association by literature curation

Genes (38):
- ABCB6 (ATP binding cassette subfamily B member 6 (LAN blood group))
- COA3 (cytochrome c oxidase assembly factor 3)
- COA1 (cytochrome c oxidase assembly factor 1)
- DMPK (DM1 protein kinase)
- COX18 (cytochrome c oxidase assembly factor COX18)
- MCU (mitochondrial calcium uniporter)
- SMDT1 (single-pass membrane protein with aspartate rich tail 1)
- TMEM11 (transmembrane protein 11)
- MUL1 (mitochondrial E3 ubiquitin protein ligase 1)
- BNIP3 (BCL2 interacting protein 3)
- GDAP1 (ganglioside induced differentiation associated protein 1)
- ETFDH (electron transfer flavoprotein dehydrogenase)
- MCUB (mitochondrial calcium uniporter dominant negative subunit beta)
- FIS1 (fission, mitochondrial 1)
- RHOT1 (ras homolog family member T1)
- RHOT2 (ras homolog family member T2)
- MCUR1 (mitochondrial calcium uniporter regulator 1)
- FUNDC1 (FUN14 domain containing 1)
- TIMM17A (translocase of inner mitochondrial membrane 17A)
- TIMM17B (translocase of inner mitochondrial membrane 17B)
- TIMM23 (translocase of inner mitochondrial membrane 23)
- L2HGDH (L-2-hydroxyglutarate dehydrogenase)
- PINK1 (PTEN induced kinase 1)
- CPT1A (carnitine palmitoyltransferase 1A)
- MGARP (mitochondria localized glutamic acid rich protein)
- TOMM40 (translocase of outer mitochondrial membrane 40)
- BAK1 (BCL2 antagonist/killer 1)
- PPOX (protoporphyrinogen oxidase)
- SYNJ2BP (synaptojanin 2 binding protein)
- ARMCX3 (armadillo repeat containing X-linked 3)
- OXA1L (OXA1L mitochondrial inner membrane insertase)
- ABCB10 (ATP binding cassette subfamily B member 10)
- MFF (mitochondrial fission factor)
- MICU1 (mitochondrial calcium uptake 1)
- TMEM70 (transmembrane protein 70)
- SLC8B1 (solute carrier family 8 member B1)
- MFN2 (mitofusin 2)
- BID (BH3 interacting domain death agonist)
